Hyperinsulinemic hypoglycemia
Homo sapiens, Enrichr library DisGeNET

Set type: genes associated with a disease
Resource: https://www.disgenet.org

Genes (27):
HNF1A, UCP2, ABCC8, PCNA, KCNJ11, HADH, HNF4A, GLUD1, UGDH, PMM2, INSR, CDKN1C, MTOR, GCK, CDKN2C, KCNA3, SLC16A1, GCG, CDKN1B, CACNA1D, MPI, CDKN2B, FOXA2, H6PD, MEN1,
CRYL1, CDKN1A
